Phenotype: Golgi stack
Species: Drosophila melanogaster
Database: FlyBase phenotype annotations (phenotypic class, or the anatomical structure affected)

Genes whose perturbation gives this phenotype (7):
- atl (atlastin): atl<C350R> (third instar larval stage) PMID:33177972; atl<R192Q> (third instar larval stage) PMID:33177972; atl<R214C> (third instar larval stage) PMID:33177972; 1 more
- Cog7 (Component of oligomeric golgi complex 7): Cog7<unspecified> PMID:22946051
- comt (comatose): comt<hs.PP> (ectopic) PMID:11969264; comt<4> PMID:11514618
- ecd (ecdysoneless): ecd<1> (heat sensitive) PMID:11514618
- rod (rough deal): rod<1100> PMID:22685323
- Sec5 (Secretory 5): Sec5<E13> (germline clone) PMID:15955846
- Zw10 (Zeste-white 10): Zw10<5> PMID:22685323
